Gene set: PMC2820251__F1
Species: Homo sapiens
Database: Harmonizome dataset PFOCR Pathway Figure Associations 2023
Description: Innate immune evasion strategies of influenza viruses (Pathway Figure Optical Character Recognition, )
Study: PMC2820251
Link: https://pfocr.wikipathways.org/figures/PMC2820251__F1.html
Set type: pathway

Genes (7):
- IRF3 (interferon regulatory factor 3)
- MAVS (mitochondrial antiviral signaling protein)
- TANK (TRAF family member associated NFKB activator)
- TBK1 (TANK binding kinase 1)
- TRAF3 (TNF receptor associated factor 3)
- TRAF6 (TNF receptor associated factor 6)
- TRIM25 (tripartite motif containing 25)
